Gene list: histone methyltransferase complex (GO:0035097)
Organism: Caenorhabditis elegans
Source: WormEnrichr library GO Cellular Component AutoRIF
Set type: genes linked to the term through PubMed papers that mention both

Genes (45):
- ajm-1 (Apical junction molecule;Apical junction molecule ajm-1)
- ash-2 (B30.2/SPRY domain-containing protein;Set1/Ash2 histone methyltransferase complex subunit ash-2)
- cbp-1 (Protein cbp-1)
- cep-1 (Transcription factor cep-1)
- dot-1.1 (Histone-lysine N-methyltransferase, H3 lysine-79 specific)
- dpy-21 (Lysine-specific demethylase 9)
- dpy-27 (Chromosome condensation protein dpy-27)
- dpy-30 (Dosage compensation protein dpy-30)
- egl-1 (Programmed cell death activator egl-1)
- flp-4 (FMRF-Like Peptide)
- hal-3 (uncharacterized protein)
- his-24 (Histone 24)
- hlh-14 (Helix-loop-helix protein 14)
- hpl-1 (Chromobox protein homolog hpl-1)
- hpl-2 (Chromobox protein homolog hpl-2)
- htz-1 (Histone H2A.V)
- jmjd-3.1 (JmjC domain-containing protein;Lysine-specific demethylase jmjd-3.1)
- lin-3 (EGF-like domain-containing protein;Protein lin-3)
- lin-35 (Retinoblastoma-like protein homolog lin-35)
- lin-54 (CRC domain-containing protein;Protein lin-54)
- lin-61 (Protein lin-61)
- lsy-27 (Zinc finger protein lsy-27)
- lys-4 (LYSozyme)
- mes-2 (Histone-lysine N-methyltransferase mes-2)
- mes-3 (Polycomb protein mes-3)
- mes-4 (Histone-lysine N-methyltransferase mes-4)
- mes-6 (Polycomb protein mes-6)
- metl-5 (rRNA N(6)-adenosine-methyltransferase metl-5)
- mrg-1 (Mortality factor related protein 1)
- nlp-10 (Neuropeptide-Like Protein)
- npr-4 (G-protein coupled receptors family 1 profile domain-containing protein)
- prmt-5 (Protein arginine N-methyltransferase 5)
- rbbp-5 (Retinoblastoma-binding protein homolog 5)
- rbr-2 (Lysine-specific demethylase rbr-2)
- rict-1 (RICTOR_N domain-containing protein;Rapamycin-insensitive companion of mTOR domain-containing protein)
- set-1 (Histone-lysine N-methyltransferase set-1;SET domain-containing protein)
- set-2 (Histone-lysine N-methyltransferase set-2)
- set-4 (Histone-lysine N-methyltransferase Suv4-20)
- sir-2.1 (NAD-dependent protein deacetylase sir-2.1)
- smo-1 (Small ubiquitin-related modifier)
- srh-220 (Serpentine Receptor, class H)
- utx-1 (JmjC domain-containing protein)
- wdr-46 (WD repeat-containing protein 46)
- wdr-5.1 (WD repeat-containing protein wdr-5.1)
- zfp-1 (Zinc finger protein zfp-1)
